Organism: Homo sapiens
Source: Harmonizome dataset HMDB Metabolites of Enzymes
Set type: metabolite
Association: protein-metabolite associations by manual literature curation
Measurement: association by literature curation

Genes (34):
- APOA1 (apolipoprotein A1)
- APOA4 (apolipoprotein A4)
- APOA5 (apolipoprotein A5)
- APOB (apolipoprotein B)
- APOC3 (apolipoprotein C3)
- APOE (apolipoprotein E)
- CD36 (CD36 molecule (CD36 blood group))
- CEL (carboxyl ester lipase)
- CES1 (carboxylesterase 1)
- CETP (cholesteryl ester transfer protein)
- CPT1A (carnitine palmitoyltransferase 1A)
- CPT1B (carnitine palmitoyltransferase 1B)
- CPT2 (carnitine palmitoyltransferase 2)
- DGAT1 (diacylglycerol O-acyltransferase 1)
- DGAT2 (diacylglycerol O-acyltransferase 2)
- LIPA (lipase A, lysosomal acid type)
- LIPC (lipase C, hepatic type)
- LIPE (lipase E, hormone sensitive type)
- LIPF (lipase F, gastric type)
- LIPG (lipase G, endothelial type)
- LPL (lipoprotein lipase)
- MGLL (monoglyceride lipase)
- MOGAT1 (monoacylglycerol O-acyltransferase 1)
- MOGAT2 (monoacylglycerol O-acyltransferase 2)
- MOGAT3 (monoacylglycerol O-acyltransferase 3)
- MTTP (microsomal triglyceride transfer protein)
- P4HB (prolyl 4-hydroxylase subunit beta)
- PLB1 (phospholipase B1)
- PNLIP (pancreatic lipase)
- PNLIPRP1 (pancreatic lipase related protein 1)
- PNLIPRP2 (pancreatic lipase related protein 2 (gene/pseudogene))
- PNPLA3 (patatin like domain 3, 1-acylglycerol-3-phosphate O-acyltransferase)
- PNPLA4 (patatin like domain 4, phospholipase and triacylglycerol lipase)
- SLC27A1 (solute carrier family 27 member 1)

Set: TG(18:2(9Z,12Z)/22:6(4Z,7Z,10Z,13Z,16Z,19Z)/18:2(9Z,12Z))
Link: http://www.hmdb.ca/metabolites/HMDB52816
